Set: LDN 193189
Species: Homo sapiens
Database: Harmonizome dataset CTD Gene-Chemical Interactions
Link: http://ctdbase.org/detail.go?type=chem&acc=C554430
Set type: chemical
Association: gene-chemical associations by manual literature curation
Measurement: association by literature curation

Genes (8):
TP63, TJP1, SMAD9, SMAD5, VIM, CDH1, SMAD1, GDF2
